Organism: Homo sapiens
Source: Enrichr library Rummagene transcription factors
Set type: gene sets mined from supplementary tables of open-access papers
Resource: https://rummagene.com/

Genes (32):
- ZNF347 (zinc finger protein 347)
- ZRANB1 (zinc finger RANBP2-type containing 1)
- ZXDB (zinc finger X-linked duplicated B)
- ZNF451 (zinc finger protein 451)
- ZNF562 (zinc finger protein 562)
- ZNF561 (zinc finger protein 561)
- ZNF160 (zinc finger protein 160)
- NOAZFP (nucleolar atypical zinc finger)
- ZSCAN4 (zinc finger and SCAN domain containing 4)
- ZYG11B (zyg-11 family member B, cell cycle regulator)
- ZNF521 (zinc finger protein 521)
- ZNF490 (zinc finger protein 490)
- ZNF732 (zinc finger protein 732)
- ZNF507 (zinc finger protein 507)
- ZNF398 (zinc finger protein 398)
- ZNF263 (zinc finger protein 263)
- ZNF708 (zinc finger protein 708)
- ZNF90 (zinc finger protein 90)
- ZNF716 (zinc finger protein 716)
- ZNF117 (zinc finger protein 117)
- ZNF804A (zinc finger protein 804A)
- ZNF516 (zinc finger protein 516)
- ZNF718 (zinc finger protein 718)
- ZNRF2 (zinc and ring finger 2)
- ZNF665 (zinc finger protein 665)
- ZNF746 (zinc finger protein 746)
- ZNF362 (zinc finger protein 362)
- ZNF726 (zinc finger protein 726)
- ZNF728 (zinc finger protein 728)
- ZXDA (zinc finger X-linked duplicated A)
- ZNF595 (zinc finger protein 595)
- ZNF266 (zinc finger protein 266)

Gene set: PMC3526356-supp Jem.20121387 JEM 20121387 sm.pdf-54-ZNF251 ZNF251
Study: PMC3526356
